Organism: Homo sapiens
Source: DISEASES (Jensen lab), knowledge channel; confidence from 1 to 5

Genes annotated directly: confidence 5, MedlinePlus (39):
- FGFR4 (fibroblast growth factor receptor 4)
- EHBP1 (EH domain binding protein 1)
- BRCA1 (BRCA1 DNA repair associated)
- CDH1 (cadherin 1)
- CD82 (CD82 molecule)
- DPY19L2 (dpy-19 like 2)
- EZH2 (enhancer of zeste 2 polycomb repressive complex 2 subunit)
- STAT3 (signal transducer and activator of transcription 3)
- FGFR2 (fibroblast growth factor receptor 2)
- WT1 (WT1 transcription factor)
- HNF1B (HNF1 homeobox B)
- AURKC (aurora kinase C)
- EPHB2 (EPH receptor B2)
- AR (androgen receptor)
- EP300 (EP300 lysine acetyltransferase)
- LRP2 (LDL receptor related protein 2)
- TGFBR1 (transforming growth factor beta receptor 1)
- SRD5A2 (steroid 5 alpha-reductase 2)
- PCNT (pericentrin)
- CFTR (CF transmembrane conductance regulator)
- CHEK2 (checkpoint kinase 2)
- ITGA6 (integrin subunit alpha 6)
- PTEN (phosphatase and tensin homolog)
- KLF6 (KLF transcription factor 6)
- GNMT (glycine N-methyltransferase)
- MSR1 (macrophage scavenger receptor 1)
- ZFHX3 (zinc finger homeobox 3)
- WRN (WRN RecQ like helicase)
- HOXB13 (homeobox B13)
- BRCA2 (BRCA2 DNA repair associated)
- ELAC2 (elaC ribonuclease Z 2)
- MXI1 (MAX interactor 1, dimerization protein)
- NBN (nibrin)
- MAD1L1 (mitotic arrest deficient 1 like 1)
- MED12 (mediator complex subunit 12)
- MSMB (microseminoprotein beta)
- RNASEL (ribonuclease L)
- PLXNB1 (plexin B1)
- IGF2 (insulin like growth factor 2)

Term: ICD10:N4
